# parotid disease

Organism: Homo sapiens
Source: Harmonizome dataset DISEASES Text-mining Gene-Disease Association Evidence Scores
Set type: disease
Association: gene-disease associations from automated text-mining of biomedical literature
Measurement: association by text-mining

Genes (38):
PGRMC1 HSF4 CD79A LTF SPINK1 SERPINA4 CUL4A ASRGL1 POLK SCAI LYZ STAB2 HLA-DRB1 RDH11 DDB1 STAT2 CD4 CNOT2 CRLF1 SLC25A16 MLXIPL MDH2 MDH1 HAND2 PTGIR
CP TRIM21 CRP GPI IRF6 LAP3 SAG DPT GPX5 GPX4 RNASEH2A GPX1 PTPRC
